# transferase activity, transferring acyl groups other than amino-acyl groups (GO:0016747)

Organism: Caenorhabditis elegans
Source: WormEnrichr library GO Molecular Function 2018
Set type: genes annotated to a Gene Ontology molecular function

Genes (21):
- cpt-2 (Calponin-homology (CH) domain-containing protein;Choline/carnitine acyltransferase domain-containing protein)
- T20B3.1 (Choline/carnitine acyltransferase domain-containing protein)
- lagr-1 (putative ceramide synthase lagr-1)
- F41E7.6 (Choline/carnitine acyltransferase domain-containing protein)
- dbt-1 (Lipoamide acyltransferase component of branched-chain alpha-keto acid dehydrogenase complex, mitochondrial)
- cpt-6 (Choline/carnitine acyltransferase domain-containing protein)
- mboa-7 (Membrane-bound acylglycerophosphatidylinositol O-acyltransferase mboa-7)
- W03F9.4 (Choline/carnitine acyltransferase domain-containing protein)
- acl-3 (Tafazzin family protein)
- B0395.3 (Choline/carnitine acyltransferase domain-containing protein)
- cha-1 (Choline O-acetyltransferase)
- mboa-1 (O-acyltransferase)
- hyl-2 (Ceramide synthase hyl-2)
- hyl-1 (Ceramide synthase hyl-1;TLC domain-containing protein)
- cpt-4 (Choline/carnitine acyltransferase domain-containing protein)
- mboa-6 (Lysophospholipid acyltransferase 5)
- cpt-5 (Choline/carnitine acyltransferase domain-containing protein)
- cpt-3 (Choline/carnitine acyltransferase domain-containing protein)
- mboa-2 (O-acyltransferase;diacylglycerol O-acyltransferase)
- mom-1 (Protein-serine O-palmitoleoyltransferase porcupine)
- cpt-1 (carnitine O-palmitoyltransferase)
